Disease: retinitis pigmentosa 57
Species: Rattus norvegicus
Database: Rat Genome Database disease ontology annotations
Description: A retinitis pigmentosa that has material basis in mutation in the PDE6G gene on chromosome 17q25.3.
Identifier: DOID:0110407
Synonyms: PDE6G-RELATED DISORDERS; PDE6G retinitis pigmentosa; RP57
Parent terms: is a autosomal recessive disease; is a retinitis pigmentosa
Evidence codes: ISO sequence orthology

Genes annotated directly (1):
- Pde6g (phosphodiesterase 6G): ISO from OMIM
